Organism: Rattus norvegicus
Source: Rat Genome Database, Mammalian Phenotype annotations

Genes whose perturbation gives this phenotype (2):
- Ccdc85c (coiled-coil domain containing 85C): PMID:31341137
- Ccdc39 (coiled-coil domain 39 molecular ruler complex subunit): PMID:31771992

Phenotype: intracranial hemorrhage
bleeding within the skull, including hemorrhage into the brain and within the cranial epidural, subdural, and subarachnoid spaces
Identifier: MP:0001915
Synonyms: intracranial bleeding; intracranial haemorrhage
Parent terms: is a internal hemorrhage; is a abnormal nervous system physiology
Child terms with annotated genes: subarachnoid hemorrhage (1)
